# retrograde transport, endosome to Golgi

Organism: Homo sapiens
Source: Gene Ontology annotations
Aspect: biological process
Evidence codes: IBA biological aspect of ancestor; IDA direct assay; IEA electronic annotation; IGI genetic interaction; IMP mutant phenotype; ISS sequence or structural similarity; NAS non-traceable author statement

The directed movement of membrane-bounded vesicles from endosomes back to the trans-Golgi network where they are recycled for further rounds of transport.

Genes annotated directly (62):
- TMEM87A (transmembrane protein 87A): acts upstream of or within, IGI with VPS54 PMID:26157166 | involved in, IBA
- TBC1D5 (TBC1 domain family member 5): involved in, IMP PMID:22354992; IBA
- DENND2A (DENN domain containing 2A): involved in, IMP PMID:20937701; IBA
- VPS54 (VPS54 subunit of GARP complex): acts upstream of or within, IMP PMID:25799061 | involved in, NAS PMID:25799061; IEA; IBA
- TBC1D23 (TBC1 domain family member 23): involved in, IMP PMID:29084197; IEA; IBA
- TBC1D10C (TBC1 domain family member 10C): involved in, IMP PMID:17562788; IBA; IEA
- TMF1 (TATA element modulatory factor 1): involved in, IMP PMID:17698061
- UBE2O (ubiquitin conjugating enzyme E2 O): involved in, IMP PMID:23452853; IBA
- VPS51 (VPS51 subunit of GARP complex): acts upstream of or within, IMP PMID:25799061 | involved in, IDA PMID:20685960; NAS PMID:25799061; IBA
- VPS26B (VPS26 retromer complex component B): involved in, NAS PMID:26220253; ISS; IBA; IEA
- STX10 (syntaxin 10): involved in, IDA PMID:18195106; IBA; IEA
- GOSR1 (golgi SNAP receptor complex member 1): involved in, IDA PMID:15215310
- VPS53 (VPS53 subunit of GARP complex): involved in, IMP PMID:25799061; NAS PMID:25799061; IEA; IBA
- SNX1 (sorting nexin 1): involved in, IMP PMID:18088323; NAS PMID:26220253; IDA PMID:37322239; IBA
- RAB29 (RAB29, member RAS oncogene family): involved in, IMP PMID:24788816
- RHOBTB3 (Rho related BTB domain containing 3): involved in, IMP PMID:19490898
- VPS29 (VPS29 retromer complex component): involved in, NAS PMID:26220253; IEA; IBA
- STX6 (syntaxin 6): involved in, IMP PMID:19224922; ISS; IBA; IEA
- WASHC1 (WASH complex subunit 1): involved in, IMP PMID:19922874; IDA PMID:23452853; IBA
- RIC1 (RIC1 partner of RAB6A GEF complex): involved in, IMP PMID:23091056; IBA
- CLTC (clathrin heavy chain): involved in, IMP (has input UniProtKB:Q7BQ98; has input IGF2R; has input TGOLN2) PMID:20065094; IEA
- VTI1A (vesicle transport through interaction with t-SNAREs 1A): involved in, IDA PMID:15215310; IDA PMID:18195106; IMP PMID:19224922; IBA
- DCTN1 (dynactin subunit 1): involved in, IMP PMID:19619496
- EVI5 (ecotropic viral integration site 5): involved in, IMP PMID:17562788; IBA
- VPS52 (VPS52 subunit of GARP complex): involved in, NAS PMID:25799061; IBA
- GBF1 (golgi brefeldin A resistant guanine nucleotide exchange factor 1): involved in, IMP PMID:12808027
- BET1L (Bet1 golgi vesicular membrane trafficking protein like): involved in, IDA PMID:15215310; IBA
- SPAG9 (sperm associated antigen 9): acts upstream of or within, IDA PMID:19056739
- PHETA1 (PH domain containing endocytic trafficking adaptor 1): involved in, IMP PMID:21233288; IBA
- GGA1 (golgi associated, gamma adaptin ear containing, ARF binding protein 1): involved in, IDA PMID:15886016
- TBC1D10B (TBC1 domain family member 10B): involved in, IMP PMID:17562788; IBA; IEA
- SNX2 (sorting nexin 2): involved in, IMP PMID:20138391; NAS PMID:26220253; IBA
- VAMP3 (vesicle associated membrane protein 3): involved in, IDA PMID:18195106
- STX16 (syntaxin 16): involved in, IDA PMID:15215310; IMP PMID:17389686; IDA PMID:18195106
- ERC1 (ELKS/RAB6-interacting/CAST family member 1): involved in, ISS
- ARL1 (ARF like GTPase 1): involved in, IMP PMID:19224922
- RAB7A (RAB7A, member RAS oncogene family): involved in, IMP PMID:19531583
- TMEM87B (transmembrane protein 87B): acts upstream of or within, IGI with VPS54 PMID:26157166 | involved in, IBA
- RGP1 (RGP1 partner of RAB6A GEF complex): involved in, IMP PMID:23091056; IBA
- GCC2 (GRIP and coiled-coil domain containing 2): involved in, IMP PMID:17488291
- WASHC2C (WASH complex subunit 2C): involved in, IMP PMID:19922874; IBA
- ARFRP1 (ARF related protein 1): involved in, IMP PMID:16129887
- TBC1D17 (TBC1 domain family member 17): involved in, IMP PMID:17562788; IBA
- SNX8 (sorting nexin 8): involved in, IEA
- RNF126 (ring finger protein 126): involved in, IMP PMID:24275455
- SNX6 (sorting nexin 6): involved in, IMP PMID:19935774; NAS PMID:26220253; IBA
- SORL1 (sortilin related receptor 1): involved in, IDA (part of negative regulation of amyloid-beta formation) PMID:16174740
- VPS26A (VPS26 retromer complex component A): involved in, NAS PMID:11102511; IMP PMID:15078903; NAS PMID:26220253; IBA
- DENND5A (DENN domain containing 5A): involved in, IMP PMID:19619496; IBA
- TRIM27 (tripartite motif containing 27): involved in, IDA PMID:23452853
- STX5 (syntaxin 5): involved in, IDA PMID:15215310
- BAIAP3 (BAI1 associated protein 3): involved in, IDA PMID:28626000
- YKT6 (YKT6 vesicular SNARE protein): involved in, IDA PMID:15215310
- SNX5 (sorting nexin 5): involved in, IMP PMID:17148574; NAS PMID:26220253; IDA PMID:37322239; IBA
- ANKFY1 (ankyrin repeat and FYVE domain containing 1): involved in, IMP PMID:22284051; IBA
- MAGEL2 (MAGE family member L2): involved in, IDA PMID:23452853
- PIKFYVE (phosphoinositide kinase, FYVE-type zinc finger containing): involved in, IMP PMID:14551253; IMP PMID:16954148
- CLN5 (CLN5 lysosomal BMP synthase): involved in, IMP PMID:22431521
- VPS35 (VPS35 retromer complex component): involved in, NAS PMID:11102511; IMP PMID:15078903; NAS (has input WLS) PMID:18193037; NAS PMID:26220253; 4 more
- CLTCL1 (clathrin heavy chain like 1): involved in, IMP (has input UniProtKB:Q7BQ98; has input IGF2R) PMID:20065094; IEA
- PHETA2 (PH domain containing endocytic trafficking adaptor 2): involved in, IMP PMID:21233288; IBA
- TBC1D10A (TBC1 domain family member 10A): involved in, IMP PMID:17562788; IBA; IEA

Genes annotated directly: involved in, IBA (21):
DOP1A, TMEM50B, LEPROT, WIPF3, DOP1B, LEPROTL1, RAB41, HEATR5B, RAB6B, RCSD1, SLC66A2, VTI1B, SNX32, HEATR5A, RAB9B, RAB9A, TMEM50A, MON2, RAB6D, RAB6A, RAB6C

Genes annotated directly: involved in, ISS; IBA (6):
- PREPL (prolyl endopeptidase like)
- WASH2P (WASP family homolog 2, pseudogene)
- WASH3P (WASP family homolog 3, pseudogene)
- WASH4P (WASP family homolog 4, pseudogene)
- WASH6P (WASP family homolog 6, pseudogene)
- WASHC2A (WASH complex subunit 2A)

Shown not to apply (1):
- VPS50 (VPS50 subunit of EARP/GARPII complex): involved in, IMP PMID:25799061

Complexes and other annotated entities (2):
- GARP tethering complex: involved in, NAS PMID:25799061
- SNX1-SNX5 sorting nexin complex: involved in, IDA PMID:37322239

Further genes annotated to more specific terms (17):
EHD3 TRAPPC2B SNX12 RAB4B RUFY1 ARL8B RAB14 RAB7B RBSN SGSM2 SNX3 TRAPPC2 TRAPPC10 TRAPPC9 BLTP3B TRAPPC2L TBC1D14

Identifier: GO:0042147
Synonyms: retrograde (endosome to Golgi) transport
Parent terms: is a endosomal transport; is a cytosolic transport
Child terms with annotated genes: early endosome to Golgi transport (16); late endosome to Golgi transport (5); recycling endosome to Golgi transport (2)
